Organism: Mus musculus
Source: miEAA, GO Annotations indirect mature

microRNAs (13):
mmu-miR-122-5p mmu-miR-546 mmu-miR-743b-5p mmu-miR-3089-5p mmu-miR-139-5p mmu-miR-5114 mmu-miR-24-3p mmu-miR-495-3p mmu-miR-3475-3p mmu-miR-5133 mmu-miR-3961 mmu-miR-3106-5p mmu-miR-1192

microRNA set: mitotic cohesin complex (GO:0030892)
